Set: PMC11085255__F2
Species: Homo sapiens
Database: Harmonizome dataset PFOCR Pathway Figure Associations 2024
Description: Regulation mechanism based on Nrf2 signal pathway (Pathway Figure Optical Character Recognition, )
Study: PMC11085255
Link: https://pfocr.wikipathways.org/figures/PMC11085255__F2.html
Set type: pathway
Association: protein-pathway associations extracted from figures in published literature
Measurement: association by literature curation

Genes (8):
BAX, FYN, GPX4, HDAC3, KEAP1, PDK1, PDK2, SIRT1
